GO term: four-way junction helicase activity
Species: Nakaseomyces glabratus CBS 138
Database: Gene Ontology annotations
Description: Unwinding a DNA helix of DNA containing four-way junctions, including Holliday junctions, driven by ATP hydrolysis.
Identifier: GO:0009378
Synonyms: ATP-dependent four-way junction DNA helicase activity; ATP-dependent four-way junction helicase activity
Parent terms: is a DNA helicase activity
Aspect: molecular function
Evidence codes: IEA electronic annotation

Genes annotated directly (1):
- CAGL0J01980g: enables, IEA
